GO term: intracellular glucose homeostasis
Species: Rattus norvegicus
Database: Gene Ontology annotations
Description: A homeostatic process involved in the maintenance of a steady state level of glucose within a cell.
Identifier: GO:0001678
Synonyms: cell glucose homeostasis; cellular glucose homeostasis
Parent terms: is a glucose homeostasis; is a intracellular chemical homeostasis
Child terms with annotated genes: cellular response to glucose stimulus (154)
Aspect: biological process
Evidence codes: IBA biological aspect of ancestor; IEA electronic annotation; IMP mutant phenotype; ISO sequence orthology; ISS sequence or structural similarity; NAS non-traceable author statement; TAS traceable author statement

Genes annotated directly (13):
- Abcc8 (ATP binding cassette subfamily C member 8): involved in, IMP PMID:23828271
- Cartpt (CART prepropeptide): involved in, ISS; IEA; ISO
- Foxa3 (forkhead box A3): acts upstream of or within, ISO | involved in, TAS PMID:9369482
- Foxk1 (forkhead box K1): involved in, IEA; ISO
- Gcg (glucagon): involved in, IBA; ISO
- Gck (glucokinase): acts upstream of or within, ISO | involved in, IMP PMID:16443775; IEA; IBA; ISO
- Gckr (glucokinase regulator): acts upstream of or within, ISO | involved in, IBA
- Hk1 (hexokinase 1): involved in, IEA; IBA
- Hk2 (hexokinase 2): involved in, IEA; IBA
- Hk3 (hexokinase 3): involved in, IEA; IBA
- Hkdc1 (hexokinase domain containing 1): involved in, IEA; IBA; ISO
- Lrrc8a (leucine rich repeat containing 8 VRAC subunit A): involved in, ISS; IEA; ISO
- Pfkm (phosphofructokinase, muscle): involved in, NAS PMID:8764833

Genes annotated directly: acts upstream of or within, ISO (5):
Klf15 Myt1 Raf1 Stxbp3 Tcf7l2

Genes annotated directly: involved in, ISO (7):
- Arrb1 (arrestin, beta 1)
- Foxk2 (forkhead box K2)
- Gnas (GNAS complex locus)
- Mrgpre (MAS related GPR family member E)
- Nr1h4 (nuclear receptor subfamily 1, group H, member 4)
- Nucks1 (nuclear casein kinase and cyclin-dependent kinase substrate 1)
- Sirt1 (sirtuin 1)

Genes annotated directly: involved in, ISS; ISO (7):
Atf2 Hif1a Lrrc8d Ngfr Nr1d1 Pik3r1 Pik3r2

Shown not to apply (1):
- Socs6 (suppressor of cytokine signaling 6): acts upstream of or within, ISO

Further genes annotated to more specific terms (152):
Aacs, Ace, Adcy8, Ager, Ang2, Apoc3, Aqp4, Bcl2, Brd4, Casr, Ccdc186, Ccl2, Ccn2, Cdkn2a, Cga, Cltrn, Cma1, Col1a1, Cpb2, Cpe, Cyba, Cyp19a1, Cyp7a1, Dicer1, Endog,
Ep300, Ern1, Fgf21, Fis1, Fn1, Foxa2, Foxo3, Fshb, Fshr, Gas6, Gata4, Gclc, Gclm, Ghrhr, Gjb6, Glcci1, Glrx, Gper1, Gpx1, Grik5, Grk2, Hnf1a, Hnrnpk, Hsd3b1, Icam1,
Igf1, Igf1r, Il1b, Il1r1, Ins1, Irs2, Kat5, Kcnb1, Kcnj11, Lgals1, Lin28a, Mef2a, Mef2c, Men1, Met, Mfn1, Mfn2, Mir125a, Mir130a, Mir146a, Mir16-2, Mir192, Mir200a, Mir21, Mir221,
Mir222, Mir27a, Mir320a, Mir337, Mir410, Mir532, Mlxipl, Myc, Ncf1, Neurod1, Nme1, Nme2, Nppa, Nptx1, Ogt, Opa1, Oprk1, Pax2, Pax6, Pck1, Pck2, Pdx1, Pik3ca, Plau, Polg,
Ppargc1a, Ppp2ca, Ppp3ca, Prkaa1, Prkaa2, Prkaca, Ptger4, Ptprn, Ptprn2, Rab11b, Rab11fip2, Rab11fip5, Rab34, Rack1, Rbm4, Rnf146, Rptor, Selenot, Serpine1, Serpinf1, Sin3a, Slc12a6, Slc12a7, Slc29a1, Slc39a14,
Smad2, Smad3, Smad4, Smarca4, Sox4, Srf, Star, Syt13, Syt4, Tcam1, Tgfb1, Tgs1, Th, Tjp1, Tra2b, Trem2, Twnk, Txn1, Ucp2, Unc13b, Usf1, Usf2, Vcam1, Wdr35, Xbp1,
Zbtb20, Zfp236
